Apert syndrome
Homo sapiens, Enrichr library Rare Diseases AutoRIF ARCHS4 Predictions

Set type: genes associated with a disease
Resource: https://amp.pharm.mssm.edu/geneshot/

Genes (200):
MYH9, GNB1, SYDE1, KANK2, SELENON, TBC1D16, SH3BP4, ACIN1, ERF, PTK7, COL6A2, LAMA4, FBLN2, TPM4, SPTAN1, PIP5K1C, PCOLCE, ARHGAP35, FBN1, SLC12A4, FAM168B, VASN, ADD1, ZDHHC5, TRIO,
H6PD, TTYH3, RRBP1, NOTCH2, BCAR1, CAVIN1, FSTL1, ATRN, LAMB1, RAB11FIP5, CHPF, LRP1, POFUT2, MAP4, AP3D1, PARVA, TMEM184B, LOXL2, ABL1, LASP1, CD248, SEC61A1, JCAD, MINK1, PLOD1,
NOP9, ATXN7L3, MXRA5, ZCCHC24, CYTH3, HTRA1, ECE1, KIF1C, SASH1, DVL3, LAMB2, SPARC, MMP2, SDF4, CD81, EMILIN1, SHC1, PXDC1, GPC1, CDH11, ARHGEF17, AKT1, CLIC4, ZC3H7B, MEGF8,
PRRX1, DYNC1H1, TFE3, EFEMP2, COL3A1, C1S, CKAP4, MMP14, MYO1C, VIM, MYO1B, SH3PXD2B, ISLR, TEAD1, FRMD6, PLXNA1, EHD2, MPRIP, ATN1, COL16A1, DDR2, TNS3, CNOT12, FBLN5, CIC,
KIF13A, TLN1, SLIT3, SKI, CCDC80, C1R, FKBP10, COL1A2, SPTBN1, RCN3, FLNA, LAMC1, TAOK2, TBC1D2B, CRTAP, ARHGEF40, SNX33, IGF2R, COL5A2, TSPAN9, COL1A1, HDLBP, NFE2L1, SCAF1, SCARF2,
ADGRA2, COL18A1, SBF1, LOXL1, PXDN, SEPTIN9, CTIF, SERPINH1, GPR107, NFATC4, KIRREL1, ANKRD52, EXT1, PTPRS, SH3PXD2A, SLC4A2, MYL9, IGFBP4, APP, EPAS1, UPF1, HEG1, GANAB, NACC2, LAMP1,
PTPN23, LZTS2, INPPL1, FKBP9, COL6A3, PLXNB2, NCOR2, BMP1, CHPF2, ITGB5, NIBAN2, TMEM63B, GAS6, ACTN4, AFF4, MXRA8, SLC39A7, NID1, PRRC2B, ADAMTS2, SUPT6H, PDGFRB, CALD1, ARHGEF11, NUCB1,
ADAMTS7, ZSWIM8, NOMO1, COL12A1, COL5A1, CTNNA1, DAB2IP, COL6A1, MYOF, ATP2B4, MFGE8, CDC42BPB, EXOC7, EVC, ACTN1, NDST1, TRAM2, ANGPTL2, LTBP2, MRGPRF, TIMP2, FN1, MRC2, KDM5C, DAG1
